GO term: reciprocal meiotic recombination
Species: Danio rerio
Database: Gene Ontology annotations
Description: The cell cycle process in which double strand breaks are formed and repaired through a single or double Holliday junction intermediate. This results in the equal exchange of genetic material between non-sister chromatids in a pair of homologous chromosomes. These reciprocal recombinant products ensure the proper segregation of homologous chromosomes during meiosis I and create genetic diversity.
Identifier: GO:0007131
Synonyms: gene conversion with reciprocal crossover
Parent terms: is a reciprocal homologous recombination; is a meiotic cell cycle process; part of meiosis I
Child terms with annotated genes: resolution of meiotic recombination intermediates (8); chiasma assembly (3); double-strand break repair involved in meiotic recombination (2)
Aspect: biological process
Evidence codes: IBA biological aspect of ancestor; IEA electronic annotation; ISS sequence or structural similarity

Genes annotated directly (6):
- mnd1 (meiotic nuclear divisions 1 homolog (S. cerevisiae)): involved in, IEA; IBA
- rad51d (RAD51 paralog D): involved in, IBA
- rad54b (RAD54 homolog B): involved in, IBA
- rad54l (RAD54 like): involved in, IBA
- rnf212 (ring finger protein 212): involved in, IEA
- trip13 (thyroid hormone receptor interactor 13): involved in, ISS; IBA

Further genes annotated to more specific terms (13):
meiob slx4 rmi1 shoc1 top2a msh5 cenpx prdm9 top2b mlh1 sycp1 mus81 firrm
